# PMC8494348-pone.0257161.s002.xlsx-only OXT NOT ext-OXT ext-Gene Name NR4A2

Organism: Homo sapiens
Source: Enrichr library Rummagene transcription factors
Set type: gene sets mined from supplementary tables of open-access papers
Resource: https://rummagene.com/

Genes (346):
DNAH3, MIS18A, PLCH1, NLRP1, DYNLL1, PRELID3A, PGRMC1, KIF20A, FRMD5, PPP1R14D, PDE7A, DNAH2, BARD1, B3GALNT2, BFSP1, ME1, CCDC17, TPM1, CENPT, USP13, LEAP2, DNAAF1, APP, DDIAS, RIPPLY1,
DSCC1, CGB2, SERPINA6, EPHA3, SPATA24, PRSS38, TM6SF2, FSTL1, TTC34, RNF145, ACER2, TSHR, NLN, CBLN3, HIF1A, NID1, DNA2, SLC16A9, CFAP70, HOXB7, ENTPD8, ZNF536, ENAH, FCRL3, MRPS22,
WNT4, KIFC2, AK8, ITGAM, IKZF4, SLC24A5, ANKMY1, ETFBKMT, GAS2L2, HOXB6, PRC1, NAGPA, GFRA2, GASK1B, PPP2R2B, DRC2, MAP3K19, DMXL2, CPNE9, SLC39A10, CD79A, DNAH10, KIAA0319, MRPL58, SLC19A3,
AXDND1, GLB1L2, EWSR1, LMNB1, STOX1, TDRP, MPIG6B, ZNF679, ODAD2, SPACA9, CCDC81, HSF4, MCM8, IFT20, LIN9, SINHCAF, MOCOS, NKG7, PTPRD, DUOXA1, KNL1, CGB3, ASPH, AK7, TACC3,
USP2, ITGAX, SMC1B, E2F3, PRPH, IL17RD, DAPK2, EXTL2, PGAP4, MAP3K13, ITGA2, FGF13, SLC4A8, TMC4, NAT14, NOA1, CFAP65, ZBTB16, BICDL2, ADAMTS14, SULT4A1, PCGF3, SMC2, KAZALD1, RCC2,
PYM1, ERICH2, GRIA2, CCDC40, CFAP77, MCM6, FLRT3, NTMT2, GPT2, MAP7D2, CENPH, HS3ST1, SCD, AKAP14, TRIP13, KIF24, CFAP46, EFCAB12, GAS2L3, FAM187B, CGB5, ANK2, RIMKLA, BICD1, VIT,
SULF2, SAMD15, KATNAL2, HECW1, DRC8, AADAT, ESCO2, RYR1, ADAMTS12, FCRL5, CCDC60, EPG5, ACTN1, ADRA1B, TMOD4, UCP2, SPAG17, RAPGEF5, WIF1, CA12, SPAG5, TTPA, ANKRD45, FKBP2, TTC12,
MNS1, PIM2, TMEM35A, TNN, TEX26, CCDC57, MND1, PRXL2A, NCF2, LCA5L, CHSY1, FLRT2, CCDC89, DGKG, HLA-DMA, FBXO34, CFAP157, STRADB, CLASP2, ATP2C2, KNTC1, SLC38A4, COMP, ZNF506, CFAP161,
SERINC2, PDXP, DAW1, DUOX2, CIDEC, CREB3L1, ICA1, NUPR1, MORN5, HIP1R, DNER, DACH2, ST3GAL3, LCLAT1, EZR, TOX2, SPATA4, GNPNAT1, GDE1, CA10, CCDC30, CCDC78, HGFAC, DIPK1A, HCK,
FAM216B, HMGA1, ATP6V1A, PLEKHG1, PJVK, TTC29, AMZ1, PJA1, SLC6A3, RADX, FABP6, LRRC66, MMS22L, SPATS1, CENPO, TTLL6, CGB7, CDHR3, TGM7, DRC7, KAZN, ADAMTS2, FBXO10, SPRY1, KPNA2,
SETD6, MAOB, RNF5, NAALAD2, MCM10, OTUD3, KIF19, DNAAF8, TMEM150B, NEU3, GDAP1, ADAMTS9, DNAH6, TPD52L1, TTC21A, ODAD1, LHB, PFN2, LRRC25, CDK14, STAC3, ZNF735, PRSS22, DUOX1, COA7,
ZNF486, SPATA17, GCNT4, VNN1, HSPH1, CGB8, WDR77, CDT1, ADCY2, MZB1, HHATL, L1TD1, ARMC3, B9D2, TTLL9, ARHGEF9, SEMA3D, CIBAR2, DSG1, ADAM12, RAB27B, DNAAF19, P4HB, CFAP90, TIPIN,
TMEM132A, TTC16, SPATA18, ACTRT3, DNAI2, TACC1, MROH8, CEBPE, MAP1LC3A, PASK, SIX4, HIVEP3, FSIP1, EFCAB6, PLA2R1, LALBA, TSPAN33, CCAR1, MYLK3, NEK4, UPK1B, CACNA1D, PIP4K2A, THNSL2, CASD1,
MAP2K4, INCENP, MEF2D, TOPBP1, TMEM44, SFPQ, SPAG6, ZFYVE28, HOXB8, GPC2, CGB1, NUDT4, CSMD3, ZNF722, EFNB2, ENO4, AK9, CFAP184, SCML4, NGEF, LRRC43

Study: PMC8494348
